multidrug-resistant tuberculosis
Drosophila melanogaster, Alliance of Genome Resources disease annotations

A tuberculosis that is resistant to isoniazid and rifampicin, the two most powerful first-line anti-TB drugs.

Identifier: DOID:401
Synonyms: drug-resistant tuberculosis; MDR tuberculosis; multi-drug resistant tuberculosis
Parent terms: is a tuberculosis
Evidence codes: IEA electronic annotation

Associated genes (1):
- FoxP (Forkhead box P): marker via orthology, IEA based on FOXP3 (Hsa)
